Organism: Saccharomyces cerevisiae S288C
Source: Gene Ontology annotations
Aspect: biological process
Evidence codes: IMP mutant phenotype

Genes annotated directly (1):
- YPT1 (Rab family GTPase YPT1): involved in, IMP PMID:22844259

GO term: pre-mRNA catabolic process
The chemical reactions and pathways resulting in the breakdown of the unspliced pre-mRNA (pre-messenger RNA).
Identifier: GO:1990261
Synonyms: pre-mRNA decay; unspliced RNA decay
Parent terms: is a RNA catabolic process
